# ventral transient extrinsic neuron of pupal optic lobe

Organism: Drosophila melanogaster
Source: Alliance of Genome Resources curated wild-type expression

A transient extrinsic neuron whose cell body is located on the ventral side of the optic lobe. It expresses Wnt4 (FBgn0010453) (Ozel et al., 2021).

Genes expressed here (1):
- Wnt4 (Wnt oncogene analog 4): (pupal stage, in situ reporter) PMID:33149298

Identifier: FBbt:00058014
Synonyms: TEv; TEv neuron
Parent terms: is a transient extrinsic neuron of pupal optic lobe
